Gene set: Immune System R-HSA-168256
Species: Homo sapiens
Database: Enrichr library Reactome 2022
Set type: genes taking part in a curated pathway
Resource: https://reactome.org/download-data

Genes (1943):
KRT1, MUC5AC, MCEMP1, USP18, RNF25, PSME4, PGLYRP1, CCNF, ITGAL, S100A11, IL16, FBXO31, TRIM56, FBXO11, IL33, NUP214, KIR2DL2, CGAS, CAMK2A, ALOX15, DCD, RASGRP4, UBE2S, COLEC11, ATP8A1,
BPIFB4, UBR1, SH2B1, GNLY, GHDC, IRF7, PTPN22, CD8B, JAK3, IFNA7, RCAN1, DEFB113, MAP3K8, IL36G, PTPRB, FBXO27, IGF2R, FBXO41, POLR1D, PPIA, IFIT1, SIAH2, GSDME, PTPN1, PGRMC1,
ITM2C, GSDMD, BIRC2, TIMP2, LPCAT1, HLA-DPA1, LRRC14, SIPA1, TYK2, GRB10, MAP2K6, SLC2A5, BTK, TUBB4B, CARD9, CYBA, COTL1, APP, SEC24C, KIF18A, ROCK1, UBE2Q2, PSMD11, IFI27, FOLR3,
TIMP1, LOC124904439, MAPK11, AHCYL1, SRC, IFNA16, OTUD5, CD1D, PPP2CB, ASB14, PRKCQ, DUSP6, EIF4A2, ABL2, FBXO44, ELOC, GH2, IL17F, IRF2, UBE2M, PSMB9, ATP6V0A1, CD93, NHLRC3, RORC,
CD207, CHI3L1, MUCL1, CUL5, KLC4, ICAM4, CST3, CTSC, IL22RA1, NIT2, ACTR1B, SYK, MUC4, WAS, PI3, VAMP8, PLAU, FBXL20, TXNDC5, C4A, NCR3LG1, UBA3, PTX3, OSMR, LCK,
DEFB124, REG3A, PRKDC, BLNK, IL18, IL27, TXNIP, CCL22, PSMB3, ACTR3, DSN1, BCL11B, MS4A2, NECTIN2, IL15, CD40LG, ATP6V1D, DDOST, FRK, PDE12, POLR3A, OPRM1, ACLY, GNPDA1, HPSE,
IFITM1, HERC4, ARHGAP45, SLPI, CDC26, PGAM4, MGAM, TRAF6, DEFB106A, KIF20A, CLEC7A, ITGA4, KLRG1, CLTC, LRR1, IL1A, EDARADD, PPP2R5D, FLNB, IL1R2, NCSTN, IL13, S100A12, FBXO10, RNASE7,
EIF2AK2, POLR3B, LILRB4, CXCL10, CYBB, SERPINA3, DUSP7, PIK3C3, CSNK2B, RAB27A, UBOX5, PSMC6, NANOS1, CTSB, SOS1, IFIT2, KLHL11, CTSE, DEFB1, FLT3, TREX1, AKT3, BTBD1, MAPK10, LCN2,
ASB7, SMURF1, CFH, PGLYRP2, SNAP25, RBX1, HERC1, CSF1R, FBXO22, MGST1, ICOSLG, CASP8, ANAPC4, HLA-DQA1, ARPC2, PPP2R1B, FBXW4, KLRB1, PTGS2, ICAM3, CD1C, CLEC10A, RBCK1, TREML4, CCL5,
LILRB1, CEACAM21, ANPEP, TNFRSF8, CD180, TNFSF8, SIGIRR, TNFRSF18, LILRA5, XRCC6, GRAP2, NFKB1, POLR3E, ORMDL3, TNFRSF25, IRS2, PSMC5, RNF111, SKP2, STAT4, FBXO9, TRIM4, ATP11A, TRAIP, PLAC8,
CSH1, MUC7, BTN3A1, PRLR, AKR1C1, IL10RA, SEC61A1, ATP6V1E2, NAT8, ASB12, FYB1, IL9, SH2D1A, MYO10, ANO6, LONP1, EEA1, KIFAP3, CAB39, RNF130, MRC2, ITCH, BIN2, IFNA17, SAA2,
CLEC6A, VAT1, CAPZB, OSCAR, EIF4G1, IL1R1, SLC15A4, DHX9, CRLF2, MMP1, LIF, ILF2, MX2, SPTAN1, SLAMF6, RSAD2, KLRC2, VAV2, BRK1, LAIR1, SEC24A, WWP1, SYNGR1, DNAJC13, CDC34,
TSPAN32, RAB6A, NLRC5, DEFB134, RNF34, PAG1, MAP2K7, PTPN5, TRIM8, C3AR1, SERPINB10, ITLN1, IL1RAP, CASP1, ATP6V1G2, MTAP, ELOB, TRIM68, ATG5, NUP62, SAMHD1, AP2A2, TNFAIP6, DNAJC5, PLPP4,
GPR75-ASB3, PRKCE, PANX1, CAMK2G, PA2G4, KIF2C, VEGFA, SOCS2, POM121C, LAMTOR2, PIK3R4, GNL3, C1S, GBP7, OPRD1, DET1, AAMP, PSMC2, SLC7A8, PILRA, CASP4, RNF7, TPP2, HLA-E, TXK,
DBNL, HLA-DOA, RAPGEF4, SNAP29, RCHY1, PRTN3, PSMC3, FBXO17, IL6R, KLHL5, UBE2U, ASB4, STK10, MUC12, ITPR2, CUL3, OLR1, HLA-DQA2, HNRNPF, TTF2, UBE2H, CBL, NPEPPS, TSLP, LEAP2,
FOXO1, HLA-DQB2, CENPE, MUC3B, VAMP2, ACTR1A, KCMF1, ASB17, RNASE2, MAPKAP1, ATP6V1C2, MAP2K4, CD247, PRSS2, SURF4, KIR2DL4, RAG1, CBLB, DYNC1I1, ANAPC10, IFI30, IL26, CD300A, SERPINB12, RAB18,
PSMD6, NCR3, ATG14, UBE2K, LRSAM1, ASB5, GMFG, TLR10, S100A7, PTPN18, MASP2, IL20RB, MEFV, PGLYRP4, DOK3, DEFA5, YWHAZ, SPTBN2, MUC20, MMP3, HVCN1, RNASET2, C4BPB, CTSD, POLR3GL,
RAPGEF1, DGAT1, CCL20, MEF2A, ABCA13, FRMPD3, SOCS5, BATF, VAV3, PTK2B, CFB, ZNRF1, SH3RF1, TMEM179B, COLEC12, HCK, CD300C, TCN1, KIF2A, CAPN1, PSEN1, RNF213, HERC2, IRAK1, WASF2,
IL22RA2, NBEAL2, C8G, KPNA3, HLA-DRB5, LIMK1, TLR6, IFNG, APRT, DDX41, DNM3, UNKL, NDUFC2, UBE2L3, CFHR5, SPSB4, DEFB110, FCN1, AZU1, GLMN, CTLA4, CANX, CEP290, LAMA5, MASP1,
MAP2K1, IFNA4, MTOR, RAB31, THEM4, PRICKLE1, SDC1, IL17C, FBXL12, BPIFB6, TRIM45, CCT8, PDCD1, CTSO, CASP2, LMO7, MMP2, MAPK7, LAMP1, KCTD7, CCR2, SERPINB3, IKBIP, FCER1G, PTGES2,
EIF4E2, DEFB136, KIF22, SERPINB1, PRR5, LAMTOR1, HTN1, SIGLEC12, SIGLEC15, PROS1, DOCK1, HRNR, CRISPLD2, TRIM25, POLR3G, BST2, S100P, TREM1, IL20RA, IP6K2, PLPP5, TLR5, CD36, RPS6KA2, TUBB,
UBE2J2, DCTN5, KLC1, KIF15, POU2F1, IL20, IL2RG, CXCL2, MAPK8, CHUK, MUC6, ASB2, SIGLEC11, CD200, MAPK14, UBE2O, ABCE1, PYGB, CTSV, PSMA7, EPPIN, APEH, TRIM41, CD300LF, RANBP2,
HOXC13, ITGB1, ADAR, RLIM, OSBPL1A, CD53, KCNH8, RAB10, CLEC1B, TRPC1, ARHGAP9, AGA, EP300, CDC27, IL19, MUC19, JAML, PRKCB, H3C7, PSME1, BTNL2, UBE2B, USP14, GDNF, KLHL21,
KCTD6, EDA, IL1RN, CCL11, PSMB4, IL37, NFKBIA, CEACAM6, TANK, FCER1A, SEC24B, WIPF1, PIKFYVE, PPY, TLR9, TRIM48, IFIT3, CMTM6, XDH, SIGLEC14, BIRC3, CDKN1B, PSMB2, RAP2C, PSMF1,
IL36R, ANAPC13, BPIFB1, EPX, DAPP1, SEC13, CD96, YWHAB, CD74, CFHR4, VRK3, AP2A1, TRIM22, ATP6V0A2, IKBKE, ITGAX, PRDX4, IL6, PLD3, UBAC1, UFL1, PECAM1, PTPRN2, JAK1, BTNL9,
UBC, NLRX1, KPNA7, BECN1, KLHL9, KPNA5, DEFB104A, PYCARD, SCAMP1, AP1M2, KIF3A, IMPDH2, RO60, IL17RA, UBE2E1, IFNAR1, PRKN, MUC15, VNN1, AP1S1, CYB5R3, MT2A, CLEC12A, FKBP1A, SERPINA1,
NFATC1, CASP9, UBE2F, TNFSF12, P4HB, IFI6, CTSF, ELANE, NPDC1, CHRNB4, TIRAP, TIFA, MICA, C5AR2, SEC61B, SNAP23, TLR1, CD63, PDAP1, BLK, HLA-G, ITPR1, ALDOC, MAOA, UBE2A,
CIITA, ATP6V0D2, IL9R, TRIM5, CARD11, CTSA, VPS72, TNFSF4, DYNLT1, HECTD1, FUCA2, ERAP2, S100A8, PLD4, IL4, TRIM10, PDCD4, CTSK, PRKACG, TRIM9, PPM1B, IFITM3, SIGLEC1, DYNC1LI2, FGL2,
DEFA4, CKAP4, CLEC4A, TRIM2, PSMA4, MIB2, PTPN23, BPIFB2, CCL4, EIF4G3, EBI3, HOOK3, MAPK1, RNF220, PPP3CB, DHX58, EIF4E3, IL13RA2, HSPA9, FPR2, CSF2RA, IRF3, UBE2W, SMAD7, TNFSF13,
TRIM36, PLCG2, FBXO2, CAMK2D, CD99, POLR3C, LTB, BTLA, ALPK1, KLHL20, HSP90AB1, KLHL41, CD55, TMED7-TICAM2, MYO5A, TLR8, STAT3, CPB2, ASB18, ORM1, PAFAH1B2, IL17RC, UBE2J1, ACTR2, FPR1,
C5AR1, PSMB5, ORAI2, GNS, P2RX7, ATP6V1B2, BCL10, FZR1, RNF217, PJA2, PIK3R2, KBTBD7, CALM1, SAR1B, TGFB1, UBE3B, FBXO32, CR2, NUP98, F13A1, C8A, LYZ, LOC112694756, CCR5, PPP2R5B,
TNFSF14, ATP6V1A, ARSB, CDC42, DTX4, IFNL3, MLEC, STIM1, IFNGR2, LILRA4, CCM2, EGFL7, BAIAP2, PTPRJ, PSMD5, VAMP3, CRKL, TREM2, GUSB, MAPK3, CDK13, CNPY3, STAT5B, FCGR1A, TRIM46,
TRAF7, NFKBIB, COPB1, LYN, PTPN14, PSMA6, UBE2V2, PSME3, IFNA8, NUP153, UBE2E3, EGR1, NCKAP1L, IFNA2, PSMB11, CD59, TRIM26, TNFRSF13B, CEBPD, RNF144B, UBE2D4, TXN2, TRIM31, RIPK2, OLFM4,
HLA-DRB3, S1PR1, CD226, PITPNA, UBB, IL34, PPBP, AP2S1, HSPA8, HMGB1, CREG1, SKP1, RNF19A, ATP6AP2, NCF4, CRCP, IQGAP1, IL12B, GLB1, HCST, RNF135, CXCR1, CD3E, PSMC1, IFNA1,
ZEB1, TAB1, PIANP, HLA-A, FCGR2B, IL25, MAN2B1, CD3D, PDZD11, TRIM62, SIGLEC6, PIK3CB, SEPSECS, KPNA4, RAB9B, CAPZA3, OAS2, CREBBP, MUC1, ANXA2, NUP205, ARPC4-TTLL3, CNTFR, LILRA6, KIR3DS1,
H3C13, UBE2R2, IL2RA, MAPK13, GSN, BLMH, RASGRP3, IL36A, SRP14, ADAM8, TNFRSF12A, ANAPC7, CD46, UBE2D1, IRF4, HLA-DRB1, DLC1, PTPN11, HMOX2, RAB3D, SPSB1, ITGB7, RHOG, NFKBIE, CD47,
IRAK3, ZBTB16, PSMA1, KEAP1, COLEC10, PTPN9, BTRC, THOP1, POM121, WIPF3, KLRK1, RBBP6, BTN3A2, PFKL, LILRB5, SEM1, TP53, S100A9, CCND1, IRAG2, A1BG, FCAR, TNFRSF17, TARM1, DEFB118,
CCL17, UBE2C, FBXL18, FBXO15, TRPM2, CA1, SIGLEC10, UBE3A, TAB3, FASLG, NCKAP1, IFITM2, INPPL1, RNASE3, LTBR, FBXL14, FBXO40, IST1, YES1, XAF1, NEDD4, SLCO4C1, IFNLR1, IL31RA, PTPN7,
FBXO21, PRL, FCGR2A, CPNE2, POLR3D, CSF2RB, NUP155, PSMA2, GSTP1, AGL, WIPF2, IFNGR1, KPNB1, CCL19, TRIP12, AAAS, RNF19B, RELA, NLRP4, RNF138, ICAM2, APOB, POLR3F, PTK2, MX1,
FBXW11, C5, MAPK12, IFNA10, EIF4A3, SLC2A3, CDC20, HAVCR2, IRF6, IFI35, PLCG1, TLR3, RASGRP2, IL23R, DCTN2, LMNB1, KCNAB2, CFP, TREML2, MAP3K1, C8B, NCR1, MCL1, ACAA1, MUC5B,
GBP4, CANT1, PYGL, IRF5, IL15RA, KBTBD8, IL38, ARPC1B, CD300LD, PRCP, AGPAT2, ALDH3B1, ISG20, SARM1, MAPK9, CNN2, PDCD1LG2, CTSZ, ACTG1, PPL, CXCR2, UBE2G1, COMMD3, WASF1, CUL1,
NANOS2, RAB14, PSMB6, CHIT1, PELI1, HSPA5, TMT1A, CTSG, PELI2, KIF3C, TARP, TWIST1, TNFRSF11B, TRIM37, CAPZA2, IFNA6, KIF5A, RAP2B, CSTB, FCN3, NCR2, TMC6, TYROBP, ATP8B4, DEFB109B,
DSG1, DEFB129, IL2RB, CEACAM1, MBL2, UBE2G2, HERC6, WASL, ARPC1A, TRIM35, ELMO2, CFHR2, LRG1, RPLP0, DNM2, TXLNA, AKT2, NLRC4, FGF13, KLHL3, CD58, PPP2CA, ZBP1, ATP11B, CALML5,
VCP, HLA-B, TNFRSF14, MUC2, CRTAM, CEACAM8, ARIH2, IL10RB, JUN, SIGLEC8, TRIM32, ITGB2, MALT1, NDUFA2, HRAS, RAB24, IKBKB, RNF14, KIR2DS5, KLRF1, CD160, CD22, CD209, VAMP7, RNF126,
MNDA, FCN2, ATP6V0E2, SPSB2, IL22, MPO, UBE2D3, AHSG, ATP6V0B, SEMG1, ATP6V1G3, CAP1, PLD2, ASB8, RASGRP1, HERC3, ATP6V1C1, IL5RA, TBK1, KIF23, ASB15, GCA, ARL8A, GBP5, IL1RAPL1,
FBXO30, GYG1, LRRC41, NUP107, ANAPC1, DEFB105A, FBXL16, KBTBD13, NME2, CD300LB, SERPINB2, MAP2K3, ASB16, POMC, FBXO6, RAC2, DEFB131A, IL21, AMPD3, FBXL19, NDN, NANOG, PSMD7, NUP85, LCP2,
EVL, GAB2, PSMD12, SEC22B, RAB37, BTN3A3, CDC23, CTSL, HACE1, HERC5, JUP, RAPGEF3, IL5, AP2B1, SLAMF7, C3, IDH1, CR1, TNFRSF11A, AP1M1, BCL6, SMURF2, SUGT1, WASF3, IL23A,
FSCN1, AP1S3, IL3, NFATC2, FGG, DEFB130B, ADGRE3, CXCL1, SOS2, ITGAM, TSPAN14, CYLD, NUP50, PDIA3, SMAD3, PSMD13, AKT1, KIF4A, CCT2, BTN2A2, TCIRG1, PGM1, EIF4G2, BCL2, CTSS,
HLA-DOB, FBXW9, TREML1, DEFB103A, FBXW8, SNRPA1, POLR2L, KIF11, SOCS1, DEFB112, TNIP2, MMP8, TRIM63, NUP35, GATA3, FGA, DEFB115, TRIM17, SEC61G, DYNLL2, FLT3LG, HSPA1B, NCK1, N4BP1, PRKCSH,
MYO9B, BOLA2B, FBXL15, POLR3H, UBE3D, IL7, AOC1, PSME2, VHL, DEFB4A, RAP1B, CAPZA1, UBE2E2, ARIH1, FBXO7, ULBP1, MMP28, STUB1, TNFRSF4, BIRC5, UNC13D, LBP, LNX1, DSPP, DEFB119,
PIAS1, NPC2, BST1, HLA-C, EIF4A1, PTPRC, FBXL22, LTN1, AP2M1, IL18R1, CDA, CD1E, UBA7, NAPRT, DZIP3, NANOS3, ASB1, GSTO1, KIR2DL3, FGR, FYN, RIPK3, IRAK2, CPNE1, PTPN20,
IRF9, AIFM2, PDZD2, PKN1, BRWD1, CD40, DEGS1, ASB9, MKRN1, VCAM1, NKIRAS1, GRB2, SMARCA4, PSMA3, MYC, PIK3CA, GHR, TRAF3, B4GALT1, RNF4, RIPK1, TNFSF9, IGLL5, NF2, NFASC,
SELL, PML, PRSS3, PIK3R1, PSMD14, ZAP70, PKN2, CLEC5A, IL12RB1, LTA4H, ATP6V1E1, CHGA, IRS1, NUP43, PSMB8, PIGR, SEH1L, PPP2R1A, POLR2H, NUP54, CBLL2, PLPPR3, VASP, ASB11, SLC27A2,
DUSP3, OAS3, CNTF, ATP6V1F, ANXA1, CPPED1, PSMD9, PTPN13, CAMK2B, HLA-DMB, RETN, FTL, CASP3, TLR4, RPS6KA5, MUC21, LTF, C1R, DNASE1L1, SIGLEC7, LILRA2, DOCK2, LONRF1, LAIR2, CYFIP1,
KLRC1, C4BPA, HMOX1, PPP3R1, CDC50A, PSMB7, MICB, SHC1, CD300LG, GPR84, PTPN2, STBD1, CD86, PSMD8, DNM1, S100B, IFIT5, MRE11, SLA2, DEFB116, PSTPIP1, TOLLIP, ATP6V1G1, CLCF1, HECW2,
FADD, ENAH, RPS6KA3, ITPR3, PSMD2, MS4A3, PTEN, CD81, RAP1A, CD8A, CCL3, PSMB10, NKIRAS2, CD101, ITGAV, IRF1, SIGLEC5, AP1S2, PADI2, CD200R1, PRKCD, CRACR2A, CXADR, SH2B3, IL7R,
CAND1, KIF5B, LAG3, RNF41, PTPRZ1, ORAI1, CD80, UBA6, RNF115, TAPBP, SLC11A1, KIF3B, IL1B, IL2, PRKCA, CYFIP2, ARPC5, PPP2R5C, ECSIT, UNC93B1, HSP90AA1, PRKACB, FAF2, ICAM5, DDX3X,
HEBP2, FBXW5, ATP7A, HECTD3, NUP37, HEXB, NLRP1, FTH1, SOX2, CD70, CD1B, IL27RA, DYNC1LI1, OSTF1, BCL2L1, NUP133, KLHL2, CUL2, CDKN1A, GALNS, EDAR, LRRC7, SIRPA, TNFSF15, IL11RA,
RNASE8, FBXO4, PELI3, PPIE, CTSH, TKFC, DEFA6, KIF26A, KLHL22, BTNL8, PLEKHO2, GAN, COMMD9, IL11, MAP3K14, PCBP2, TRIM14, CYSTM1, SDCBP, AP1G1, SH3GL2, MOSPD2, CSF3R, NUP210, CLEC4C,
LY86, ABL1, FOXO3, RNF125, IL18BP, ICOS, RNASE1, RELB, TRAT1, KIR2DS2, DYNC1H1, VIM, FBXL4, IL6ST, EIF4E, IL21R, PLA2G6, PIK3R3, AIM2, HLA-DRA, IL24, VCL, RNASEH2A, UBE4A, MAPKAPK2,
SH2D1B, STK11IP, TRIM38, TRIM29, VTN, DEFB107A, RACGAP1, SUMO1, TRIM69, NFAM1, UBE2D2, AREL1, SFTPA2, FLNA, TNFRSF1A, RORA, IL12RB2, DEFB114, ADA2, NUP188, MAPKAPK3, PRDX5, STX3, NOD2, ATP6V0C,
KIR2DS1, ASB6, PGM2, VPS35L, LGALS9, OASL, FGB, IKBKG, DNAJC3, FBXL8, CD33, CTNNB1, TNFRSF9, IL36RN, ACP3, NOD1, SQSTM1, TNFSF11, RPS6KA1, UBE2N, XRCC5, LILRA3, IL36B, HLA-DMA, BPI,
KLHL13, IL3RA, RAB3A, ENPP4, KLHL25, HNRNPA2B1, ASAH1, ERAP1, COL1A2, DEFB121, EEF2, UBR4, POLR2F, LTA, TRIM3, PSMC4, LAMP2, DEFB123, POLR2K, TRIM21, CLSTN1, RNASEL, SIGLEC16, BPIFA2, PSMD3,
IFNA21, SEC24D, ATP6V1H, CD274, KIF2B, LNPEP, HIF1A, CSF1, TRIM50, WSB1, LILRB2, ULBP3, POLR3K, ATP6V0E1, RAG2, MGRN1, RAB5B, PGLYRP3, IL17RB, MUC16, TMEM63A, PTPN12, CCL3L1, PLA2G2A, ARMC8,
CD4, KIR2DS4, C1QB, ABI1, OAS1, LOC124905743, UBE2L6, PJA1, MRC1, IL10, FCER2, DEFB135, NUP160, ANAPC5, CD79B, UBR2, SEC14L2, PTAFR, CSF3, IRF8, RALA, IFNA14, TAB2, TRIM39, RAP1GAP2,
IFNL2, ERP44, DCAF1, TRIM11, RAB5C, LPO, PKP1, TTR, CSK, MEX3C, FBXW7, MAVS, GAA, KPNA2, ARHGEF7, NUP88, UBE2Q1, NCF1, HNRNPDL, RBSN, RICTOR, HGSNAT, KLHL42, KIR3DL2, SERPINB6,
CRLF1, UBA1, NEDD4L, ATG12, STAT5A, TAX1BP1, NCKIPSD, EDA2R, DTX3L, NUP42, PIK3AP1, SERPING1, ICAM1, GOLGA7, SEC61A2, RPS27A, ADAM10, CCR1, POLR2E, AURKAIP1, GRN, UBA52, APAF1, VAPA, C4B,
KLC3, NFATC3, PVR, FBXW10, ATP6V0D1, SOCS3, YPEL5, BCL2L11, MYO1E, KIF4B, DEFB130A, RAP1GAP, STX1A, DEFB126, KBTBD6, B2M, PLAUR, SIKE1, C1QA, NCAM1, FBXW2, CUL7, CFHR1, TALDO1, DPP7,
TPR, CCL2, DEFB132, IFNAR2, CLU, MYD88, MEF2C, BTN2A1, PSMD4, RNF114, CD300E, IFNB1, DCTN1, HNRNPC, TICAM1, PPP3CA, ARPC3, PTPN6, KIR3DL1, NLRC3, KLRD1, RHOF, AGER, MANBA, PSMA8,
ATP6V0A4, PSMB1, IRAK4, ALAD, SOD1, GZMM, ITK, GBP1, AP1B1, SEC23A, ABI2, FBXL13, HSPA1A, SP100, NUP58, CCR6, IL4R, DIAPH1, PKM, CLEC4D, MAP3K7, RNF6, MMP12, TMBIM1, RHOU,
CRK, UBE2V1, TLR2, GH1, ADGRG3, INPP5D, TNFSF13B, IL12A, IFIH1, TRAPPC1, IL18RAP, ADAM17, POTEF, IFNL1, CLEC4G, BPIFA1, TRIM71, FUCA1, MSN, STXBP2, NLRP3, CPNE3, IL33R, CFI, SGIP1,
KPNA1, MYH9, LRRFIP1, S100A1, SLC44A2, SVIP, SIRPB1, REG3G, GBP2, HLA-F, ATG7, UBE3C, RIGI, PDPK1, ATAD3B, CASP10, DCTN6, PSMD10, CSF2, VAV1, MAP3K3, MID1, TEC, STING1, ASB10,
IL17RE, RAB44, ASB13, IL32, TNFSF18, FBXL7, GGH, ANAPC2, CHAMP1, SH3KBP1, TBC1D10C, ORM2, ALOX5, DHX36, FLG2, LILRA1, TOM1, TNFRSF13C, IQGAP2, DYNC1I2, FBXL5, RNF182, TOMM70, TRIB3, ANAPC11,
ATP6V1B1, HLA-DRB4, PDXK, FBXL3, LAMTOR3, EEF1A1, ITGB5, MLST8, PRKG1, GLYAT, DYNLL1, CD68, BTBD6, CD28, S100A7A, CFHR3, CD177, IL13RA1, CXCL8, TLR7, NUP93, HECTD2, LIFR, RNF216, GM2A,
SEC31A, DCTN3, RNASE6, TINAGL1, MUC17, TNFAIP3, SIAH1, MYH2, RAB7A, HTN3, STAT6, JAK2, DCTN4, LY96, UBA5, CTF1, MYLIP, DERA, ARSA, SPNS1, ISG15, CD79A, FBXW12, CRISP3, CISH,
UBE2Z, CDC16, STAT2, BTN1A1, PPP2R5A, TOX4, ZNRF2, KIF5C, MMP9, HSP90B1, DEFB128, CD19, REL, HUWE1, RHOA, STX4, GDI2, TNFRSF6B, PPP2R5E, NDC1, SIGLEC9, LGMN, PTPN4, SOCS6, CD27,
GBP6, QSOX1, ADGRE5, TNF, RAET1E, C1QC, CD44, MUC13, DEFB125, NCF2, MADCAM1, CREB1, QPCT, NRAS, ACTR10, RNF123, IFNA5, P2RX1, FOS, GLIPR1, ELMO1, CALR, NFKB2, SEC14L3, PSMA5,
STOM, MAGT1, IFI16, TNFRSF1B, HSPA6, STAT1, LGALS3, ATOX1, DEFB127, CLEC4E, FN1, DUSP4, TRIM6-TRIM34, TCP1, CLTA, IL31, GSTA2, CLEC2D
